Organism: Mus musculus (genes given as human orthologs)
Source: Harmonizome dataset MPO Gene-Phenotype Associations
Set type: phenotype
Association: gene-phenotype associations from phenotyping studies of knockout mice
Measurement: association by various assays depending on phenotype

Genes (108):
ADCYAP1, ADGRL3, ADH7, ADIPOQ, AGRP, AGTR2, APBA1, AQP4, ARRDC3, ATP7A, BMAL1, BRAF, CACNA1A, CALCB, CD81, CHGA, CHGB, CHRM1, CHRM5, CNTNAP4, COMT, CRH, CYP11A1, DBH, DDC,
DRD2, DRD3, DRD4, EGLN3, EN1, EPAS1, ERBB3, ESR2, FEZ1, FFAR3, FOXP2, FTO, FYN, GJB6, GNAS, GPR37, GRM2, GSTM5, HIPK2, HPRT1, HTR1A, IL6, KCNJ6, KL, LEP,
LPAR1, LY6E, MAOA, MAPK10, MC2R, MDK, MECP2, MRAP2, NENF, NOS3, NPAS2, NPPA, NR3C1, NR4A2, NTF3, NTSR1, OPRL1, PARK7, PDC, PHOX2B, PINK1, PITX3, PLA2G4A, PLAT, PNKD,
PNMT, POMC, PRKAA2, PRKN, PRL, PTGER1, PTS, RIMS2, RNLS, RORA, SH3KBP1, SLC18A2, SLC22A3, SLC23A2, SLC6A2, SLC6A3, SLITRK1, SNAP25, SNCA, SPR, SSTR2, STAT6, TAAR1, TACR1, TGFB2,
TH, TNC, TOR1A, UBE3A, UBR3, UCP2, VAV2, VAV3

Set: abnormal catecholamine level
any anomaly in the amount of catecholamines, including adrenaline, noradrenaline and L-dopamine; catecholamines are act as hormones or neurotransmitters and are derived from the amino acid tyrosine (Mammalian Phenotype Ontology, MP_0011479)
Link: http://www.informatics.jax.org/searches/Phat.cgi?id=MP:0011479
